Organism: Danio rerio
Source: Gene Ontology annotations
Aspect: biological process
Evidence codes: IBA biological aspect of ancestor

Genes annotated directly (1):
- wdr44 (WD repeat domain 44): involved in, IBA

GO term: cytosolic ciliogenesis
The process in which an axoneme is exposed entirely or partially to the cytoplasm or by which the cytoplasmic portion is assembled or extended. Cytosolic ciliogenesis can occur following compartmentalized ciliogenesis, in which the cilium is formed within a compartment separated from the cytoplasm.
Identifier: GO:0061824
Parent terms: is a cilium assembly
